# sulfation

Organism: Homo sapiens
Source: Harmonizome dataset GO Biological Process Annotations 2015
Set type: biological process

The addition of a sulfate group to a molecule. (Gene Ontology, GO_0051923)

Genes (14):
SULT1B1, TPST2, SULT1C2, SULT1A2, UST, SULT1C4, HS3ST5, TPST1, SULT1E1, SULT2A1, SULT1A1, CHSY1, CHST4, CHST5

Link: http://amigo.geneontology.org/amigo/term/GO:0051923
